Disease: Spinocerebellar Ataxia Type 7
Species: Homo sapiens
Database: DisGeNET, all sources
UMLS: C0752125
Class: Disease or Syndrome

Score 0.3 or more (34):
ATXN7, ATXN1, ATXN2, CACNA1A, FOXC1, GFI1, GRID2, GRM1, MME, PPP2R2B, PRKCG, SPTBN2, TRPC3, CACNA1G, RUBCN, STUB1, NOP56, AFG3L2, CIC, TDP2, WWOX, ANO10, CWF19L1, SNX14, SCYL1,
ELOVL5, UBA5, RBM17, TTBK2, VWA3B, SYT14, ATXN1L, TGM6, CCDC88C

Score below 0.1, mostly text-mined (44):
ATXN3, CASP7, TPP1, KAT2A, LY6E, RELN, SUMO2, APLP2, CASP3, CRX, CTSD, DPYSL3, ATN1, GUCA1A, HTT, DNAJA1, HSPA4, DNAJB1, IFNB1, ENPP2, PDYN, PML, PRNP, RNF4, RPE65,
ATXN8OS, SLC1A3, TAF2, TBP, TP53, SUMO1, TRRAP, ULK1, SUPT3H, HDAC3, ATG12, PRPF8, CTCF, SMG1, NOX1, SPTLC3, PCP2, DNAJB1P1, SCAANT1
